Disease: ovary adenocarcinoma
Species: Mus musculus
Database: Alliance of Genome Resources disease annotations
Description: An ovarian carcinoma that derives from epithelial cells of glandular origin.
Identifier: DOID:3713
Synonyms: adenocarcinoma of the ovary; ovarian adenoacanthoma; ovarian adenocarcinoma
Parent terms: is a adenocarcinoma; is a ovarian carcinoma
Child terms with annotated genes: ovary serous adenocarcinoma (2)
Evidence codes: IEA electronic annotation

Associated genes (3):
- Ccnd3 (cyclin D3): marker via orthology, IEA based on CCND3 (Hsa)
- Cyp24a1 (cytochrome P450, family 24, subfamily a, polypeptide 1): marker via orthology, IEA based on CYP24A1 (Hsa)
- Pramel13 (PRAME like 13): marker via orthology, IEA based on PRAME (Hsa)

Further genes annotated to more specific terms (2):
Bsg, Trp53
